Organism: Homo sapiens
Source: CellMarker 2.0
Tissue: Serum
Condition: Hepatocellular Carcinoma

Marker genes (1):
- THY1 (Thy-1 cell surface antigen): reported as CD90; review (PMID 33609304)

Cell type: Mesenchymal stem cell, Serum, Hepatocellular Carcinoma
Cell Ontology: CL:0000134
Papers: Serum Laminin γ2 Monomer as a Diagnostic and Predictive Biomarker for Hepatocellular Carcinoma. Hepatology (Baltimore, Md.) 2021 (PMID 33609304)
